GO0022627 cytosolic small ribosomal subunit
Mus musculus, miEAA, miRWalk GO mature

microRNAs (1):
mmu-miR-1a-3p
